Organism: Drosophila melanogaster
Source: Gene Ontology annotations
Aspect: molecular function
Evidence codes: IBA biological aspect of ancestor; IEA electronic annotation; IMP mutant phenotype

Genes annotated directly (3):
- CanA-14F (Calcineurin A at 14F): enables, IMP PMID:16860743; IEA; IBA
- Pp2B-14D: enables, IMP PMID:8313960; IEA; IBA
- CanA1 (Calcineurin A1): enables, IEA; IBA

GO term: calmodulin-dependent protein phosphatase activity
Catalysis of the reaction: protein serine/threonine phosphate + H2O = protein serine/threonine + phosphate, dependent on the presence of calcium-bound calmodulin.
Identifier: GO:0033192
Synonyms: calcium- and calmodulin-dependent protein phosphatase activity; calcium/calmodulin-dependent protein phosphatase activity
Parent terms: is a calcium-dependent protein serine/threonine phosphatase activity
